regulation of odontogenesis of dentin-containing tooth (GO:0042487)
Mus musculus, miEAA, GO Annotations indirect mature

microRNAs (35):
- mmu-miR-106b-5p
- mmu-miR-124-5p
- mmu-miR-129-5p
- mmu-miR-133a-3p
- mmu-miR-136-5p
- mmu-miR-17-5p
- mmu-miR-181a-5p
- mmu-miR-1897-5p
- mmu-miR-1955-3p
- mmu-miR-204-5p
- mmu-miR-20a-5p
- mmu-miR-211-5p
- mmu-miR-23a-3p
- mmu-miR-26a-5p
- mmu-miR-27a-3p
- mmu-miR-2861
- mmu-miR-301b-3p
- mmu-miR-3082-3p
- mmu-miR-3083-5p
- mmu-miR-338-3p
- mmu-miR-34c-5p
- mmu-miR-362-5p
- mmu-miR-378b
- mmu-miR-3968
- mmu-miR-3971
- mmu-miR-455-3p
- mmu-miR-466q
- mmu-miR-467g
- mmu-miR-501-5p
- mmu-miR-5101
- mmu-miR-5126
- mmu-miR-541-5p
- mmu-miR-687
- mmu-miR-690
- mmu-miR-9-5p
